Organism: Drosophila melanogaster
Source: Alliance of Genome Resources disease annotations
Evidence codes: IEA electronic annotation

Associated genes (1):
- Sf3b1 (Splicing factor 3b subunit 1): implicated via orthology, IEA based on HSH155 (Sce)

Disease: uterine corpus endometrial carcinoma
A uterine corpus cancer that is derives from the inner lining of the uterus.
Identifier: DOID:0050939
Parent terms: is a endometrial carcinoma; is a uterine corpus cancer
